Organism: Homo sapiens
Source: Harmonizome dataset DISEASES Text-mining Gene-Disease Association Evidence Scores
Set type: disease
Association: gene-disease associations from automated text-mining of biomedical literature
Measurement: association by text-mining

Genes (40):
- C4A (complement C4A (Chido/Rodgers blood group))
- CA10 (carbonic anhydrase 10 (inactive))
- CA6 (carbonic anhydrase 6)
- ANKRD17 (ankyrin repeat domain 17)
- SELPLG (selectin P ligand)
- SCARB2 (scavenger receptor class B member 2)
- CAV2 (caveolin 2)
- KRTAP1-3 (keratin associated protein 1-3)
- KRTAP1-1 (keratin associated protein 1-1)
- LALBA (lactalbumin alpha)
- NTSR1 (neurotensin receptor 1)
- ESPN (espin)
- CA4 (carbonic anhydrase 4)
- OAS1 (2'-5'-oligoadenylate synthetase 1)
- TMC6 (transmembrane channel like 6)
- CA12 (carbonic anhydrase 12)
- PDIA3 (protein disulfide isomerase family A member 3)
- DGCR8 (DGCR8 microprocessor complex subunit)
- ISG20 (interferon stimulated exonuclease gene 20)
- ANXA4 (annexin A4)
- DLL4 (delta like canonical Notch ligand 4)
- TLR8 (toll like receptor 8)
- CTRL (chymotrypsin like)
- SP6 (Sp6 transcription factor)
- SON (SON DNA and RNA binding protein)
- ICAM3 (intercellular adhesion molecule 3)
- CCNA2 (cyclin A2)
- IARS1 (isoleucyl-tRNA synthetase 1)
- SLC17A5 (solute carrier family 17 member 5)
- CD209 (CD209 molecule)
- NDUFA5 (NADH:ubiquinone oxidoreductase subunit A5)
- NOTCH2 (notch receptor 2)
- SQSTM1 (sequestosome 1)
- IRF3 (interferon regulatory factor 3)
- CD4 (CD4 molecule)
- RIGI (RNA sensor RIG-I)
- CLU (clusterin)
- ANXA2 (annexin A2)
- CASP8 (caspase 8)
- IFNL3 (interferon lambda 3)

Gene set: hand, foot and mouth disease
A viral infectious disease that results_in infection located_in skin, has_material_basis_in Human coxsackievirus A16 or has_material_basis_in Human enterovirus 71, which are transmitted_by contaminated fomites, and transmitted_by contact with nose and throat secretions, saliva, blister fluid and stool of infected persons. The infection has_symptom fever, has_symptom poor appetite, has_symptom malaise, has_symptom sore throat, has_symptom painful sores in the mouth, and has_symptom skin rash on the palms of the hands and soles of the feet. (Human Disease Ontology, DOID_10881)
